Organism: Mus musculus
Source: MSigDB 2026.2.Mm, Mammalian Phenotype Ontology

Members (9):
- Ascl1 (achaete-scute family bHLH transcription factor 1)
- Hhat (hedgehog acyltransferase)
- Neurog2 (neurogenin 2)
- Nkx6-1 (NK6 homeobox 1)
- Olig2 (oligodendrocyte transcription factor 2)
- Rnf220 (ring finger protein 220)
- Shh (sonic hedgehog signaling molecule)
- Vsx2 (visual system homeobox 2)
- Zc4h2 (zinc finger, C4H2 domain containing)

Gene set: MP_ABNORMAL_VENTRAL_INTERNEURON_2_MORPHOLOGY
any structural anomaly of the ventral interneurons that project ipsilaterally, extend axons caudally across several segments, have both excitatory (V2a) and inhibitory (V2b) subclasses, and are characterized by expression of Chx10, Gata3, Irx3, and Lhx3
Exact source: MP:0021104
